# positive regulation of vascular endothelial growth factor production

Organism: Sus scrofa
Source: Gene Ontology annotations
Aspect: biological process
Evidence codes: IBA biological aspect of ancestor; IEA electronic annotation; IMP mutant phenotype

Any process that increases or activates the frequency, rate, or extent of production of vascular endothelial growth factor.

Genes annotated directly (5):
- LOC100737180 (C-X-C motif chemokine 17): involved in, IBA
- LOC110260995 (C-X-C motif chemokine 17-like): involved in, IBA
- PRL (prolactin): involved in, IMP (occurs in granulosa cell; occurs in aortic endothelial cell) PMID:24530842
- SULF1 (sulfatase 1): involved in, IBA; IEA
- SULF2 (sulfatase 2): involved in, IBA; IEA

Genes annotated directly: involved in, IEA (17):
- ARNT (aryl hydrocarbon receptor nuclear translocator)
- ATF4 (activating transcription factor 4)
- BRCA1 (BRCA1 DNA repair associated)
- C3 (complement C3)
- C3AR1 (complement C3a receptor 1)
- C5 (complement C5)
- C5AR1 (complement C5a receptor 1)
- CYP1B1 (cytochrome P450 family 1 subfamily B member 1)
- EIF2AK3 (eukaryotic translation initiation factor 2 alpha kinase 3)
- GATA4 (GATA binding protein 4)
- HIF1A (hypoxia inducible factor 1 subunit alpha)
- HPSE (heparanase)
- IL1A (interleukin 1 alpha)
- IL6 (interleukin 6)
- ISL1 (ISL LIM homeobox 1)
- NOX1 (NADPH oxidase 1)
- RELA (RELA proto-oncogene, NF-kB subunit)

Identifier: GO:0010575
Parent terms: is a positive regulation of cytokine production; is a regulation of vascular endothelial growth factor production
Regulates: positively regulates vascular endothelial growth factor production
